positive regulation of T cell mediated cytotoxicity directed against tumor cell target
Mus musculus, Gene Ontology annotations

Any process that activates or increases the frequency, rate, or extent of T cell mediated cytotoxicity directed against a tumor cell target.

Identifier: GO:0002854
Synonyms: up regulation of T cell mediated cytotoxicity directed against tumor cell target; up-regulation of T cell mediated cytotoxicity directed against tumor cell target; upregulation of T cell mediated cytotoxicity directed against tumor cell target
Parent terms: is a positive regulation of T cell mediated cytotoxicity; is a positive regulation of T cell mediated immune response to tumor cell; is a regulation of T cell mediated cytotoxicity directed against tumor cell target
Regulates: positively regulates T cell mediated cytotoxicity directed against tumor cell target
Aspect: biological process
Evidence codes: IEA electronic annotation; ISO sequence orthology; ISS sequence or structural similarity

Genes annotated directly (2):
- Mr1 (major histocompatibility complex, class I-related): involved in, ISS; IEA; ISO
- Slc22a13 (solute carrier family 22 (organic cation transporter), member 13): involved in, ISO
